Organism: Xenopus laevis
Source: Alliance of Genome Resources disease annotations
Evidence codes: IEA electronic annotation

Associated genes (2):
- gars1.L (glycyl-tRNA synthetase 1 L homeolog): implicated via orthology, IEA based on GARS1 (Hsa)
- gars1.S (glycyl-tRNA synthetase 1 S homeolog): implicated via orthology, IEA based on GARS1 (Hsa)

Disease: autosomal dominant distal hereditary motor neuronopathy 5
An autosomal dominant distal hereditary motor neuronopathy that is characterized by onset of distal muscle weakness and atrophy predominantly affecting the upper limbs in the first few decades of life and that has material basis in heterozygous mutation in the GARS gene on chromosome 7p14.
Identifier: DOID:0111203
Synonyms: DHMN5; DHMN5A; DHMN-V; DHMN VA; distal hereditary motor neuronopathy, Harding type VA; distal hereditary motor neuronopathy type 5
Parent terms: is a autosomal dominant distal hereditary motor neuronopathy
